response to wortmannin
Rattus norvegicus, Gene Ontology annotations

Any process that results in a change in state or activity of a cell or an organism (in terms of movement, secretion, enzyme production, gene expression, etc.) as a result of a wortmannin stimulus.

Identifier: GO:1904567
Synonyms: response to wartmannin
Parent terms: is a response to ketone
Child terms with annotated genes: cellular response to wortmannin (7)
Aspect: biological process
Evidence codes: IEP expression pattern; IMP mutant phenotype; ISO sequence orthology

Genes annotated directly (3):
- Abcc2 (ATP binding cassette subfamily C member 2): acts upstream of or within, ISO
- Fgf2 (fibroblast growth factor 2): involved in, IMP PMID:31375540
- Bad (BCL2-associated agonist of cell death): involved in, IEP PMID:15625305

Further genes annotated to more specific terms (7):
- Ckb (creatine kinase B)
- Cdc5l (cell division cycle 5-like)
- Pgr (progesterone receptor)
- Sp1 (Sp1 transcription factor)
- Esr1 (estrogen receptor 1)
- Vegfa (vascular endothelial growth factor A)
- Hif1a (hypoxia inducible factor 1 subunit alpha)
